Organism: Homo sapiens
Source: Harmonizome dataset CTD Gene-Chemical Interactions
Set type: chemical
Association: gene-chemical associations by manual literature curation
Measurement: association by literature curation

Genes (7):
- CCL2 (C-C motif chemokine ligand 2)
- CXCL8 (C-X-C motif chemokine ligand 8)
- IFNG (interferon gamma)
- IL12B (interleukin 12B)
- IL1B (interleukin 1 beta)
- NFKB1 (nuclear factor kappa B subunit 1)
- RELA (RELA proto-oncogene, NF-kB subunit)

Gene set: 5-(N-methyl-N-isobutyl)amiloride
Link: http://ctdbase.org/detail.go?type=chem&acc=C056369
